Disease: Xeroderma pigmentosum and Cockayne syndrome complex
Species: Homo sapiens
Database: DisGeNET, all sources
UMLS: C4304411
Class: Disease or Syndrome

Score 0.1 to 0.3 (2):
ERCC5 BIVM-ERCC5

Score below 0.1, mostly text-mined (8):
- ERCC2 (ERCC excision repair 2, TFIIH core complex helicase subunit)
- ERCC3 (ERCC excision repair 3, TFIIH core complex helicase subunit)
- GTF2H1 (general transcription factor IIH subunit 1)
- GTF2H2 (general transcription factor IIH subunit 2)
- GTF2H3 (general transcription factor IIH subunit 3)
- GTF2H4 (general transcription factor IIH subunit 4)
- NR1H2 (nuclear receptor subfamily 1 group H member 2)
- GTF2H5 (general transcription factor IIH subunit 5)
